# Motor Cortex-cross-species cluster-Layer 6 Glutamatergic Neuron, Intratelencephalon-Projecting 2

Organism: Homo sapiens
Source: Enrichr library Azimuth 2023
Set type: marker genes of a cell type
Resource: https://azimuth.hubmapconsortium.org/

Genes (9):
ADAMTS16 ANO3 CNTN5 EDIL3 MYO1D PDE1A PXDN TMEM244 TSHZ2
